# positive regulation of ethylene biosynthetic process

Organism: Arabidopsis thaliana
Source: Gene Ontology annotations
Aspect: biological process
Evidence codes: IMP mutant phenotype

Any process that activates or increases the frequency, rate or extent of an ethylene biosynthetic process.

Genes annotated directly (1):
- MKK5 (MAP kinase kinase 5): involved in, IMP PMID:18268539

Identifier: GO:0010365
Parent terms: is a regulation of ethylene biosynthetic process; is a positive regulation of olefin biosynthetic process
Regulates: positively regulates ethylene biosynthetic process
